Relations of Homo sapiens EVI5 in curated interaction databases, through Pathway Commons

EVI5 interacts with APAF1 (BioGRID) [PMID 33961781]; ARL4A (IntAct/BioGRID) [PMID 32296183]; AURKB (BioGRID) [PMID 16764853]; BIRC5 (BioGRID) [PMID 16764853]; CCDC185 (IntAct/BioGRID) [PMID 32296183]; CEP170 (DIP) [PMID 20386726]; CEP19 (IntAct/BioGRID) [PMID 32296183]; CHMP4B (IntAct/BioGRID) [PMID 26496610]; CLASP2 (DIP) [PMID 20386726]; CSNK1D (IntAct/BioGRID) [PMID 32296183]; DLG1 (IntAct) [PMID 29144123, 30126976]; ELAVL1 (BioGRID) [PMID 19322201]; ELOA (IntAct/BioGRID) [PMID 32296183]; EVI5L (BioGRID) [PMID 33961781]; FAM161A (IntAct/BioGRID) [PMID 32296183]; FBXO5 (IntAct/BioGRID/HPRD) [PMID 16439210]; FGFR4 (BioGRID) [PMID 33961781]; FZD10 (IntAct/BioGRID) [PMID 28514442, 33961781]; GAS6 (BioGRID) [PMID 33961781]; HNRNPM (IntAct/BioGRID) [PMID 30021884]; HSP90B1 (IntAct/BioGRID) [PMID 30021884]; IMP3 (IntAct/BioGRID) [PMID 32296183]; INCENP (BioGRID) [PMID 16764853]; KIF1B (DIP) [PMID 20386726]; KIF1C (DIP) [PMID 20386726].
EVI5 interacts with LENG1 (IntAct/BioGRID) [PMID 32296183]; LMO1 (IntAct/BioGRID) [PMID 32296183]; MB21D2 (IntAct/BioGRID) [PMID 32296183, 33961781]; MCRS1 (IntAct/BioGRID) [PMID 32296183]; METTL14 (BioGRID) [PMID 36597993]; MORF4L2 (IntAct/BioGRID) [PMID 32296183]; MYC (BioGRID) [PMID 32047362]; MYH9 (DIP) [PMID 20386726]; MYO1C (DIP) [PMID 20386726]; MYO5B (BioGRID) [PMID 26553929]; NDEL1 (IntAct/BioGRID) [PMID 28514442, 33961781]; NEFM (BioGRID) [PMID 33961781, 34079125]; NUP93 (DIP) [PMID 20386726]; OCIAD1 (BioGRID) [PMID 33961781]; P2RY6 (IntAct/BioGRID) [PMID 30833792]; PHLDB2 (DIP) [PMID 20386726]; PLK1 (IntAct/BioGRID) [PMID 16439210, 26496610]; PRPF31 (IntAct/BioGRID) [PMID 32296183]; PSMD2 (BioGRID) [PMID 33961781]; RAB11A (IntAct/DIP/BioGRID) [PMID 17229837, 26496610, 34079125, 35271311]; RAB11B (IntAct/DIP) [PMID 17229837]; RANBP2 (DIP) [PMID 20386726]; RANGAP1 (DIP) [PMID 20386726]; REP15 (IntAct/BioGRID) [PMID 32296183, 33961781]; RGPD8 (BioGRID) [PMID 33961781].
EVI5 interacts with RNF41 (IntAct/BioGRID) [PMID 26496610]; SEC62 (BioGRID) [PMID 33961781]; SNX27 (BioGRID) [PMID 34315543]; STX3 (BioGRID) [PMID 26553929]; SYCE1 (BioGRID) [PMID 33961781]; SYTL4 (BioGRID) [PMID 26553929]; TBC1D2B (BioGRID) [PMID 33961781]; TCEANC (IntAct/BioGRID) [PMID 32296183]; TIPARP (BioGRID) [PMID 35439318]; TNFAIP8L1 (IntAct/BioGRID) [PMID 32296183]; UNC93B1 (IntAct/BioGRID) [PMID 30833792]; VRK1 (BioGRID) [PMID 28927264]; ZNF446 (IntAct/BioGRID) [PMID 32296183].
EVI5 is in a complex with AURKB (CORUM) [PMID 16764853]; BIRC5 (CORUM) [PMID 16764853]; INCENP (CORUM) [PMID 16764853].